MAST2 (microtubule associated serine/threonine kinase 2)
Homo sapiens, KEA3, GTEx.coexp library

Content: genes co-expressed with the kinase across GTEx samples

Co-expressed genes (300):
AARSD1, ACTN2, ADRM1, ADSL, ADSS1, AGBL1-AS1, AIMP2, AKAP1, ALKBH5, ALPK3, AMFR, AMOTL1, ANKAR, ANKRD9, ANO5, AP4M1, ARIH2, ART3, ART5, ASB12, ASB2, ATG4D, ATG9A, ATP1A4, ATP23,
ATP8B5P, BAG6, BEST3, BLTP3A, BOLL, BUD23, C19orf18, C19orf44, C19orf47, CACNG6, CAND2, CAP2, CARM1, CATSPER3, CAV3, CCDC197, CCSER2, CDKL3, CDNF, CEP350, CEP63, CEP85, CEP85L, CFAP61, CFL2,
CIMAP1D, CKM, CLTCL1, CMYA5, COA8, COPS3, COPS5, COQ7, COX10, CRAT, CSDE1, CSPP1, CUL1, CUL2, CUL3, CUL4A, DCAF1, DCAF5, DCAF6, DNAJB5, DNAJC21, DNPEP, DRG1, DUSP13B, DVL1,
DYNC2I1, DYRK1B, ECPAS, EIF2B4, EIF4ENIF1, ENO3, EPM2A, ERCC4, EYA4, FAF1, FAM181A-AS1, FAM220A, FAM222B, FAM227B, FAM234A, FBXO10, FBXW5, FHL3, FILIP1, FLII, FMC1, FXR1, FXR2, GBX1, GID4,
GKAP1, GLRX2, GMPR, GNPAT, GPS2, GYG1, HCFC2, HDAC4, HDGFL2, HIF1AN, HIRIP3, HSF1, HSF2, IFTAP, ILRUN, INCA1, INTS1, IP6K3, IPO13, IPO5, JPH1, JSRP1, KANSL3, KATNA1, KCNJ11,
KLHL11, KLHL30, KLHL40, KLHL41, KPNA3, KPNA4, KPNA6, KTN1, LBX1, LINC01996, LINC02175, LINGO4, LPIN1, LRRC2, LRRFIP2, MAF1, MAFA, MAP3K20, MAPK12, METTL22, MITF, MROH8, MRPL36, MRPL38, MRPS15,
MRPS9, MTNAP1, MTOR, MTPAP, MYO18B, MYOM3, MYOZ1, MYPN, NAA30, NBR1, NDUFAF7, NDUFV2-AS1, NDUFV3, NEK10, NFATC3, NFE2L1, NGLY1, NKAPL, NPHP1, NPLOC4, NRAP, NRDC, NTMT1, NUP88, OBSCN,
OPLAH, OPTN, OTUD4, P2RX6, PACSIN3, PCM1, PCNT, PDE4DIP, PDLIM3, PFKM, PHF20, PHKG1, PIAS2, PKD2L2, PKDCC, PKDREJ, PLAAT1, PLCD4, PLPP7, POLR2D, POLRMT, POPDC1, POPDC1-AS1, POPDC3, PPM1A,
PPM1J, PPP2R3B, PPP3CC, PRKAA2, PRKAR2A, PRKRA, PROB1, PSMC1, PSMD2, PSMD4, PSME4, PTCD3, PTGES3L, PTOV1-AS1, PYGM, PYGO1, RAD23A, RAD9B, RAPSN, RBM24, RCOR3, RERE, RGMB-AS1, RNF114, RNF123,
RPL3L, RPUSD3, RYR1, SEMA6C, SENP8, SETD3, SFMBT1, SGCA, SGF29, SH3BGR, SIRT4, SIX4, SLAIN2, SLC2A4, SLC35E4, SLC35G3, SMIM2-IT1, SMTNL2, SPATA24, SPATA25, SRL, ST3GAL3, STAC3, STK11, STRIT1,
STRN3, SVIL, SYNC, SYNJ2BP, SYPL2, TAF12-DT, TBX1, TFDP2, THAP4, THAP9, TIMM50, TLK2, TMEM201, TMEM233, TMEM38B, TPRKB, TRDN, TRIM54, TRIM63, TRIM72, TRMT1L, TRPT1, TTBK2, TTC4, TTN,
TXNRD3, UBAC1, UBE2D3-AS1, UBE3A, UBFD1, UBR3, UNC45B, USP13, USP2, USP25, USP6, UTP11, YBX1, YBX3, YPEL1, ZBTB44, ZC3HC1, ZCWPW2, ZFAND3, ZKSCAN2, ZNF106, ZNF546, ZNF555, ZNF628, ZNF768
